NFKBIE
Homo sapiens, Harmonizome dataset NURSA Protein-Protein Interactions

nuclear factor of kappa light polypeptide gene enhancer in B-cells inhibitor, epsilon. The protein encoded by this gene binds to components of NF-kappa-B, trapping the complex in the cytoplasm and preventing it from activating genes in the nucleus. Phosphorylation of the encoded protein targets it for destruction by the ubiquitin pathway, which activates NF-kappa-B by making it available to translocate to the nucleus. [provided by RefSeq, Sep 2011] (NCBI Entrez Gene Database, 4794)

Link: http://www.ncbi.nlm.nih.gov/gene/4794
Set type: interacting protein
Association: protein-protein associations by co-occurrence of proteins in complexes recovered using IP-MS
Measurement: protein complex by immuno-precipitation followed by mass spectrometry

Genes (2):
NFKBIB, RELA
